PSMG3-AS1 (Homo sapiens): relations recorded in curated interaction databases

PSMG3-AS1 interacts with TAF1 (BioGRID) [PMID 31753913].